short incisors
Mus musculus, Mouse Genome Informatics, Mammalian Phenotype annotations of single-gene genotypes

reduced length of the set of long teeth that are the most anterior and prominent in the jaw

Identifier: MP:0004830
Synonyms: decreased incisor length
Parent terms: is a small incisors
Child terms with annotated genes: short lower incisors (6); short upper incisors (6)

Genes whose perturbation gives this phenotype (9):
- Amelx (amelogenin, X-linked): Amelx<Rgsc888>/Amelx<+> PMID:20067920; Amelx<Rgsc888>/Y PMID:20067920
- Ctnnb1 (catenin beta 1): Ctnnb1<tm1(Nfkbia)Rsu>/Ctnnb1<+> PMID:11585809
- Eda (ectodysplasin-A): Eda<Ta>/Y PMID:5959976
- Fgf10 (fibroblast growth factor 10): Fgf10<tm1Ska>/Fgf10<tm1Ska> PMID:11062007
- Itga11 (integrin alpha 11): Itga11<tm1Dgul>/Itga11<tm1Dgul> PMID:17420280
- Lrp6 (low density lipoprotein receptor-related protein 6): Lrp6<Cd>/Lrp6<Cd>
- Mmp14 (matrix metallopeptidase 14 (membrane-inserted)): Mmp14<tm1Ktry>/Mmp14<tm1Ktry> PMID:10737763
- Nectin1 (nectin cell adhesion molecule 1): Nectin1<tm1Mjd>/Nectin1<tm1Mjd> PMID:18703497
- Ostm1 (osteopetrosis associated transmembrane protein 1): Ostm1<om>/Ostm1<om> PMID:23160729

Further genes annotated to more specific terms (5):
Dlx5, Grem2, Irx1, Lmna, pc
